Organism: Danio rerio
Source: Alliance of Genome Resources disease annotations
Evidence codes: IEA electronic annotation

Associated genes (1):
- uqcc3 (ubiquinol-cytochrome c reductase complex assembly factor 3): implicated via orthology, IEA based on UQCC3 (Hsa)

Disease: mitochondrial complex III deficiency nuclear type 9
A mitochondrial complex III deficiency that has material basis in homozygous mutation in the UQCC3 gene on chromosome 11q12.
Identifier: DOID:0080118
Synonyms: MC3DN9
Parent terms: is a mitochondrial complex III deficiency
